# N,N'-Bis-(4-butoxy-phenyl)-guanidine

Organism: Homo sapiens
Source: Probes & Drugs

Targets (8):
- GRIN1 (glutamate ionotropic receptor NMDA type subunit 1): biochemical pActivity 5.46
- GRIN2A (glutamate ionotropic receptor NMDA type subunit 2A): biochemical pActivity 5.46
- GRIN2B (glutamate ionotropic receptor NMDA type subunit 2B): biochemical pActivity 5.46
- GRIN2C (glutamate ionotropic receptor NMDA type subunit 2C): biochemical pActivity 5.46
- GRIN2D (glutamate ionotropic receptor NMDA type subunit 2D): biochemical pActivity 5.46
- GRIN3A (glutamate ionotropic receptor NMDA type subunit 3A): biochemical pActivity 5.46
- GRIN3B (glutamate ionotropic receptor NMDA type subunit 3B): biochemical pActivity 5.46
- SCN2A (sodium voltage-gated channel alpha subunit 2): biochemical pActivity 6.72
